Set: Peptidase M16, C-terminal domain
Species: Homo sapiens
Database: Harmonizome dataset InterPro Predicted Protein Domain Annotations
Link: https://www.ebi.ac.uk/interpro/entry/IPR007863
Set type: protein domain
Association: protein-protein domain associations by sequence similarity to domain signatures
Measurement: association by computational motif search

Genes (7):
IDE, NRDC, PITRM1, PMPCA, PMPCB, UQCRC1, UQCRC2
